# structural constituent of presynaptic active zone

Organism: Macaca mulatta
Source: Gene Ontology annotations
Aspect: molecular function
Evidence codes: IBA biological aspect of ancestor; IEA electronic annotation

The action of a molecule that contributes to the structural integrity of a presynaptic active zone.

Genes annotated directly (3):
- BSN (bassoon presynaptic cytomatrix protein): enables, IBA; IEA
- PCLO (piccolo presynaptic cytomatrix protein): enables, IBA; IEA
- CTBP2 (C-terminal binding protein 2): enables, IEA

Genes annotated directly: enables, IBA (5):
- ERC1 (ELKS/RAB6-interacting/CAST family member 1)
- ERC2 (ELKS/RAB6-interacting/CAST family member 2)
- RIMS1 (regulating synaptic membrane exocytosis 1)
- RIMS2 (regulating synaptic membrane exocytosis 2)
- RIMS3 (regulating synaptic membrane exocytosis 3)

Identifier: GO:0098882
Synonyms: structural constituent of active zone
Parent terms: is a structural constituent of synapse
